GO term: proton-transporting V-type ATPase, V1 domain
Species: Nakaseomyces glabratus CBS 138
Database: Gene Ontology annotations
Description: A protein complex that forms part of a proton-transporting V-type ATPase and catalyzes ATP hydrolysis. The V1 complex consists of: (1) a globular headpiece with three alternating copies of subunits A and B that form a ring, (2) a central rotational stalk composed of single copies of subunits D and F, and (3) a peripheral stalk made of subunits C, E, G and H. Subunits A and B mediate the hydrolysis of ATP at three reaction sites associated with subunit A.
Identifier: GO:0033180
Parent terms: is a proton-transporting two-sector ATPase complex, catalytic domain; part of proton-transporting V-type ATPase complex
Child terms with annotated genes: vacuolar proton-transporting V-type ATPase, V1 domain (1)
Aspect: cellular component
Evidence codes: IEA electronic annotation

Genes annotated directly (3):
- CAGL0D04048g: part of, IEA
- CAGL0L05126g: part of, IEA
- VMA2 (H(+)-transporting V1 sector ATPase subunit B): part of, IEA

Further genes annotated to more specific terms (1):
VMA13
